Organism: Homo sapiens
Source: miEAA, miRTarBase mature

microRNAs (1):
hsa-miR-335-5p

microRNA set: AK7
